Organism: Xenopus laevis
Source: Gene Ontology annotations
Aspect: biological process
Evidence codes: IEA electronic annotation

Genes annotated directly (1):
- myo18a.L (myosin XVIIIA L homeolog): acts upstream of or within, IEA

GO term: positive regulation of opsonization
Any process that activates or increases the frequency, rate or extent of opsonization.
Identifier: GO:1903028
Synonyms: up regulation of opsonization; up-regulation of opsonization; upregulation of opsonization
Parent terms: is a positive regulation of immune effector process; is a positive regulation of phagocytosis; is a regulation of opsonization
Regulates: positively regulates opsonization
